Organism: Homo sapiens
Source: Enrichr
Each entry lists genes whose proteins contain a domain or belong to a family.

EEF2K, ALPK3, ALPK2, TRPM6, TRPM7, ALPK1 (MHCK/EF2 kinase)
KAT5, KAT6B, KAT6A, KAT8, KAT7 (MYST, zinc finger domain)
VAPA, VAPB, MOSPD3, MOSPD2, CFAP65, MOSPD1 (Major sperm protein (MSP) domain)
UNC13C, UNC13D, UNC13A, UNC13B, BAIAP3 (Mammalian uncoordinated homology 13, domain 2)
SF3A2, CIZ1, SF3A3, WBP4, ZNF638, RBM20, MATR3, SNRPC (Matrin/U1-C, C2H2-type zinc finger)
VARS1, LARS2, LARS1, IARS1, IARS2, VARS2 (Methionyl/Valyl/Leucyl/Isoleucyl-tRNA synthetase, anticodon-binding)
MBD3L2B, MBD2, MBD3, MBD3L5, MBD3L3, MBD3L4, MBD3L1, MBD3L2 (Methyl-CpG binding protein 2/3, C-terminal domain)
MBD3L2B, MBD2, MBD3, MBD3L5, MBD3L3, MBD3L4, MBD3L1, MBD3L2 (Methyl-CpG-binding domain protein 2/3, p55-binding region)
METTL24, METTL25, MEPCE, CSKMT, GSTCD, METTL25B, AS3MT, EEF1AKMT2 (Methyltransferase domain)
HECTD1, HERC2, HERC2P3, MIB1, MIB2 (Mib-herc2)
F8, HEPH, HEPHL1, CP, F5 (Multicopper oxidase, type 3)
CADPS2, UNC13C, UNC13D, UNC13A, UNC13B, CADPS, BAIAP3 (Munc13 homology 1)
GON4L, MYPOP, SNAPC4, DMTF1, EP400, TTF1 (Myb-like domain)
MYPOP, MSANTD3, NAIF1, MSANTD4, FSBP, TSNARE1 (Myb/SANT-like DNA-binding domain)
GALE, GMDS, TGDS, UXS1, HTATIP2, BLVRB (NAD(P)-binding domain)
RELA, REL, NFKB1, RELB, NFKB2 (NFkappaB IPT domain)
SNED1, NID1, NID2, MUC4, TECTA (NIDO domain)
BTF3, NACA4P, NACA, BTF3L4, NACA2, NACAD (Nascent polypeptide-associated complex NAC domain)
NEURL1B, NEURL3, NEURL4, NEURL1, NEURL2 (Neuralized homology repeat (NHR) domain)
NOTCH3, NOTCH4, NOTCH1, NOTCH2, GNPTAB, PAPPA, PAPPA2 (Notch domain)
NXF1, NXF2, NXF3, NXF5, NXF2B (Nuclear RNA export factor Tap, RNA-binding domain)
NUTM2B, NUTM2A, NUTM1, NUTM2G, NUTM2F, NUTM2E, NUTM2D (Nuclear Testis  protein, N-terminal)
DARS1, NARS2, KARS1, STN1, NARS1, NABP2, RPA1, DARS2 (OB-fold nucleic acid binding domain, AA-tRNA synthetase-type)
MTG2, GTPBP10, DRG1, DRG2, OLA1, GTPBP4 (OBG-type guanine nucleotide-binding (G) domain)
OCLN, ELL, MARVELD2, ELL2, ELL3, OCEL1 (Occludin homology domain)
PCSK2, PCSK1, FURIN, PCSK7, PCSK6, PCSK5, PCSK4 (P domain)
MTPAP, TUT7, TUT4, TUT1, TENT2, TENT4A, TENT4B (PAP/25A-associated)
KCNH3, KCNH4, KCNH5, KCNH8, KCNH1, KCNH2 (PAS-associated, C-terminal)
TES, PRICKLE3, PRICKLE4, PRICKLE1, PRICKLE2, LMCD1 (PET domain)
LRBA, NBEAL1, NBEAL2, WDFY4, NBEA, WDFY3, NSMAF, LYST (PH-BEACH domain)
BTBD2, BTBD1, MYCBP2, BTBD3, BTBD6 (PHR)
TRRAP, SMG1, ATM, PRKDC, MTOR, ATR (PIK-related kinase)
TRRAP, ATM, PRKDC, MTOR, ATR (PIK-related kinase, FAT)
SMG5, DIS3, FCF1, SWT1, NOB1, SMG6 (PIN domain)
PKD1, PMEL, GPNMB, PKD1L1, SORCS2, LRP11, KIAA0319L, KIAA0319 (PKD/Chitinase domain)
PKD1, PKD1L1, PKD1L2, PKDREJ, KIAA0319 (PKD/REJ-like domain)
SEC14L1, PRELID2, PRELID1, SEC14L5, PRELID3A, PRELID3B (PRELI/MSF1 domain)
PTBP1, PTBP2, HNRNPL, PTBP3, HNRNPLL (PTBP1, RNA recognition motif 2-like)
DKC1, NSUN6, NIP7, MCTS1, EIF2D (PUA domain)
ERN2, RNASEL, NGLY1, ERN1, RNF31, UBXN6 (PUB domain)

Collection: InterPro Domains 2019
